# sympathetic neuron projection extension

Organism: Rattus norvegicus
Source: Gene Ontology annotations
Aspect: biological process
Evidence codes: IEA electronic annotation; ISO sequence orthology; ISS sequence or structural similarity

Long distance growth of a single sympathetic neuron projection involved in cellular development. A neuron projection is a prolongation or process extending from a nerve cell, e.g. an axon or dendrite.

Genes annotated directly (6):
- Clstn3 (calsyntenin 3): involved in, ISO
- Nrp1 (neuropilin 1): involved in, IEA; ISO
- Nrp2 (neuropilin 2): involved in, ISO
- S100b (S100 calcium binding protein B): involved in, ISS; IEA; ISO
- Sema3a (semaphorin 3A): involved in, ISO
- Sema3f (semaphorin 3F): involved in, IEA; ISO

Identifier: GO:0097490
Synonyms: sympathetic neuron process extension; sympathetic neuron protrusion extension; sympathetic neuronal cell projection extension
Parent terms: is a neuron projection extension
